Organism: Mus musculus
Source: miEAA, GO Annotations indirect mature

microRNAs (15):
- mmu-miR-129-1-3p
- mmu-miR-466k
- mmu-miR-149-5p
- mmu-miR-24-3p
- mmu-miR-466l-5p
- mmu-miR-3470b
- mmu-miR-466d-5p
- mmu-miR-3087-3p
- mmu-miR-3471
- mmu-miR-129-2-3p
- mmu-miR-190a-5p
- mmu-miR-335-3p
- mmu-miR-758-3p
- mmu-miR-1896
- mmu-miR-466i-5p

microRNA set: cone cell pedicle (GO:0044316)
